Organism: Homo sapiens
Source: miEAA, NPInter mature

microRNAs (10):
hsa-miR-532-3p, hsa-miR-365a-3p, hsa-miR-410-3p, hsa-miR-365b-3p, hsa-miR-200a-5p, hsa-miR-9-5p, hsa-miR-425-5p, hsa-miR-300, hsa-miR-381-3p, hsa-miR-141-3p

microRNA set: NONHSAG032168
